# AT4G26030 (part 1 of 3)

Organism: Arabidopsis thaliana
Source: AGRIS AtRegNet

DAP-seq targets, PMID 27203113 (8510):
AT3G08620, LSM6B, ANAC087, AT1G06380, AT2G01780, AT5G42560, AT5G05130, AT1G65560, AT4G38100, AT2G13125, AT3G10240, AT1G13910, AT1G30390, AT2G40116, LHCB2.3, ACR8, HSFA1E, AT1G75810, UMAMIT8, AT5G65240, AT5G15200, PAH2, RSW3, AT5G51390, AT5G23155,
ATG2, AT5G47060, AT1G69572, GMI1, AT5G40920, AT5G58790, AT5G41580, AT2G33970, AT5G50010, AT5G58540, EMB3147, AT5G10235, AT5G08060, AT1G49032, QWRF2, CEL2, CYP96A9, AT1G50730, ZF3, AT1G71280, AT2G06060, KEA5, AT1G72010, AT5G44170, PROPEP2,
UGT85A7, RIC7, ATX2, AT3G59660, AT1G62010, AT5G11960, AT5G37550, AT3G06620, AT1G14430, BUB3.1, ELF5, AT1G57765, AT1G66180, AT1G21220, AT5G15390, BBX19, AT1G24320, EMB3126, AT3G12050, AT1G67623, SYP42, AT2G21300, AT2G36560, MLO2, AT2G43740,
PGP10, AT2G44600, ALIS5, AT1G22080, AT5G14690, AT3G16010, AT1G61740, AT4G22470, FLS6, AT1G33680, MOS7, ACOS5, XTH7, ALY2, UGT76E1, AT1G56230, AT2G27430, AT3G27325, TIL, MIR828, P1R1, SRC2, AT5G05100, NCED3, ftsh9,
AT5G38240, AT5G34880, AT4G08330, LECRKA4.3, TAFII15, AT5G49350, LARP6a, AT4G01460, AT2G20330, IRX15-L, AT1G63350, AT3G19184, AT3G19480, AT1G50410, AT4G00940, AT1G77520, SUB1, OFP4, AT1G50954, AT4G18250, MYB93, AT2G18850, AT1G63300, AT3G10990, AT5G16330,
RPN10, AT3G24535, AT3G44755, AT1G28400, AT5G47690, AT1G70750, AT2G28105, LPD1, CIPK22, AT1G20370, CYP704B1, AT4G28230, NRPC2, CW9, LEJ1, EMB2775, AT1G54430, SDG21, LURE1.2, NHL2, GPT2, ABF2, TTL3, AT1G29700, AT1G01890,
AT2G02630, AT4G32765, PnsB5, AT1G73530, AT1G71070, AT4G35130, UBP1A, PLL2, AT5G28060, AT5G20370, AT2G14060, AT3G05600, AT3G25795, AT4G04460, SDG38, AT3G22440, AT3G03320, EER4, AT2G04480, AT3G44230, AT1G05380, AT5G32628, AT4G37900, AT1G31900, LRX1,
AT3G07570, PAP11, AT3G04590, PGL5, PLP6, AT5G44630, AT2G26780, MVD1, AT3G12170, RGS1, DOT1, AT2G28360, AT4G08450, AT4G04077, AT3G15930, AT1G22410, MIR869, CIPK4, AT4G12710, AT5G25300, AT1G42390, AT3G22220, AT2G47330, GAPB, AT5G14090,
AT4G14730, TTA2, AT4G18820, AT1G26160, AT3G60790, AT3G25480, MLO8, DEAR2, AIP2, AT5G65250, AT3G06760, AT1G17970, NF-YA8, NHL25, AT1G67350, AT2G10260, 4CL2, AT3G42980, TOM20-4, AT5G47050, AT5G24940, CIP1, AT1G68905, AT3G44516, AT5G36297,
CYP94B1, ENODL4, AT4G27240, APA1, AT4G17280, AT2G37478, PSK1, AT2G14796, TET3, RPN13, AT5G45990, AT1G21560, KCO6, AT1G50970, NAC053, AT1G20220, ELF4-L1, TXND9, MYB80, AT3G48800, AT1G80800, AT2G38240, AT3G57400, FRS8, AT4G09450,
AT4G04145, IRX12, AT2G45010, GSTU20, UPB1, EMB1290, AT4G26630, AT1G13200, AT1G19970, AT3G49490, AT3G08600, AT2G45040, Cand8, AT3G13672, AT3G46680, EXPA4, GYRB1, AT1G52620, AT2G31141, ENODL5, SRF8, AT2G12590, PRMT6, PAPS1, AT4G08033,
CYP708A2, AT1G60670, AT4G19720, AT4G31270, AT4G10730, AT5G44250, AT5G51680, QRT1, AT3G57958, AT5G05250, MIPS3, RAP2.2, RIP3, AT5G47400, WRKY68, AT4G32285, AT1G33700, AT2G16980, AT2G05980, AT4G38540, AT3G30170, bHLH093, AT5G40510, TIP1;3, PLT2,
AT3G45530, AT1G49800, SPHK2, CAX3, AT1G66220, AT3G26040, AT4G15710, AT3G20760, AT5G53500, AT2G42140, LAC12, AT1G56270, AT5G19890, CSA1, AT2G28150, GATL3, AT2G19730, TIP3;1, AT1G58110, AT5G37795, AT1G26795, AT3G01060, FASS, AT2G37670, AT3G54830,
AT5G25850, AT3G16840, AT5G19390, TPX1, AT1G08270, AT4G18720, AT2G46320, AT1G16170, ABIL2, IDD5, AT3G45180, AT1G17230, HCF152, EXPA9, YUC3, XK-2, BLH7, Tic32-IVa, AT5G04920, AT4G39320, AT4G17430, RPS11-BETA, CHR17, AT1G13940, AT3G30711,
AT1G44608, KUP10, PAP2, AT1G05700, AT3G19080, AT5G36930, NCED9, AT1G35890, AT1G67340, AGL97, AT1G52210, ALA2, MIOX1, RK3, CKX5, FLS3, AT2G17787, AT3G43520, AT5G49040, RLP32, FTSH11, MIR169b, AT5G53144, AT3G17920, AT1G71710,
AT1G61980, AT1G18470, AT1G53110, ATB' BETA, AT1G14190, EXPA18, EFR, AT4G18900, PPOX, SPL4, AT3G45320, AT5G43180, AT5G58640, AT4G24810, c-NAD-MDH1, AT5G03430, IQD19, AT1G55152, AT2G01275, AT3G27570, AT2G27130, AT5G45700, AT5G17090, AT2G25605, COX6B,
ATL5, AT3G24420, AT2G37030, AT3G29630, bHLH11, AT4G06598, AT1G68810, LCR32, AT4G10800, CAM9, AT1G31400, AT5G65370, AT2G22930, ERS, AT3G05050, AT3G61320, AT3G21530, UGT78D1, AT5G15790, AT1G73066, UVH6, AT3G14600, AT5G11400, AT4G35880, AT3G60730,
AT5G38314, AT3G58510, IAA28, AHP1, HBT, APC1, AT4G02320, AT2G16900, AT4G07965, AT5G04440, AT4G16660, AT3G50030, AT1G49520, AT1G32420, AT2G27420, AT1G50470, DCP5-L, AT1G44990, AT4G31320, AT2G13840, emb1273, ROPGEF1, ABCG6, ATL8, AT1G19930,
AT5G58150, AT2G04590, SEC5A, AT5G46900, AT4G33320, AT1G30320, AT4G10430, AT3G12100, AT3G25870, RRA3, XDH1, AT2G11485, AT3G04820, AT1G17340, SSR16, CYCD7;1, AT3G24518, AT1G02810, AT1G04320, AT4G08270, AT5G23212, NCLPP7, CPFTSY, AT5G28776, AT2G12800,
AT5G05570, MYB96, AT2G04031, AT4G29020, RTV1, AMY2, AT3G13430, CUC3, AT4G30150, RE2, MIR839, AT3G49270, AT4G34800, ABCG1, AT5G49280, AT2G33520, AT3G09032, SP1L5, AT3G19540, CYP71, AT2G17410, AT4G03376, AT3G01322, AT1G22160, AT4G31490,
AT4G10500, AT3G14470, AT1G07702, emb1967, AT5G13770, XYL1, AFP1, AT4G19270, AT1G49975, AT1G47465, HEC2, WIP5, AT1G70770, AT1G78500, AT3G29034, IQD28, AT3G22970, AT2G40815, AT3G46170, AT4G01897, PRR1, AT2G35850, PPD1, AT3G30335, AT2G13295,
CLUB, AT2G14940, ARR3, ATHSRP54A, AT5G27930, AT5G20190, AT3G16780, AT1G69610, AT3G53400, PHS2, AT1G67600, RUS6, PAR1, TCP-1, MBP2, AT5G49260, RGA1, AT1G18070, AT1G71730, NRPE5, CHR38, HPA1, PIP2B, RIP5, NCED2,
AT5G37320, KNAT3, AT4G10580, AT2G11460, EGY2, GLP5, AT1G48010, AT1G33340, SYP73, AT5G50170, AT3G42316, AT4G15955, AT3G42052, ANL2, CYP710A3, FTSZ1-1, MAPKKK14, STI, AT2G37195, VLN3, AT2G05580, tny, FRK1, AT3G06750, HSP81-3,
AT3G45673, AT1G48860, PSKR2, CPK17, AT1G52370, AFH14, AT4G02405, EMB3011, AT1G47530, BOU, AT1G56700, AT3G56300, AT4G16530, AT3G51620, AT2G18162, AT2G43770, PIN1, AT1G29270, AT1G62863, AT1G63080, AT4G39952, AT1G29500, PUM15, AT3G49930, SCL1,
AT2G22802, AT2G42150, AT5G38900, MYB4R1, AT5G35416, WRKY62, PYL6, AT1G08760, AT1G42460, CYP710A4, AT5G32690, AT2G10510, AT2G23700, AT2G41450, AT1G09060, AT2G42860, AT1G63630, AT3G47580, ABCI16, AT1G32890, SURF1, SPPL4, HB51, MYB119, AT1G13190,
AT3G44810, SDH8, PRP40A, AT1G43030, AT4G11340, MIR858a, AT5G51380, AT4G36105, AT5G01380, AT4G22320, AT1G29350, OFP15, ACD11, LCR10, AT5G12270, AT5G37740, AT1G68660, TGA10, AT4G29980, ENODL11, ACS8, RH36, AT5G03880, AT1G50740, AT2G01410,
CKI1, AT5G37790, AT1G51580, SULTR3;4, OEP80, PEX3-1, AT1G31300, AT2G35760, LACS1, NRPD1B, SCR, PP2-A10, AT5G14035, AT3G51320, AT1G20910, AT5G47710, AT3G07900, AT1G71866, AT3G24780, AT5G59055, EIF4E, VTI13, AT3G01300, RGP1, AT5G28410,
AT1G13830, PLDGAMMA2, TRI, AT4G14368, RBK1, GH3.17, AT3G09200, AT1G10640, DRP3A, GA20OX4, AT3G43450, PTR6, AT3G55470, AT5G45190, hemb2, DOF4.3, AT1G21470, AT1G53810, AT1G75420, AT1G18415, MYB3, PGSIP3, TPS02, AT4G24015, AT1G04480,
ALY3, CIPK16, PMP22, ACLA-1, AT3G08636, NAC057, CB5-B, AT1G77200, CER9, AT3G29767, PRMT3, AT5G42120, SIC, AT2G37440, PAP1, AT4G15620, AT2G46520, TIC110, AT5G62890, AT1G11770, AT4G13160, AT2G13851, AT1G66310, AT1G71870, MIR160a,
AT1G60783, AT2G44360, TET5, AT1G47485, THE1, SCRL21, AT1G63660, AOP1, AT4G06614, AT1G58230, AT1G53366, FRS10, SAMC1, AT1G63070, AT3G29037, THY-1, MIR844, AT2G14200, LIG6, COL5, SKS6, PHB6, NPY5, AT5G45280, AT3G30219,
AT5G38750, PAS1, AT1G28327, AT1G07170, AT4G11211, AT1G09110, SK32, AT4G21770, AT5G46115, AT1G35220, ALATS, ACLB-1, AT1G37012, AT5G49180, AT3G43657, AT5G08200, AT1G17820, AT1G12990, AT1G30080, AT5G08300, AT1G47370, IQD25, AT1G33780, AT3G07860, TPD1,
CAS1, AT1G52630, AT5G62200, AT1G68140, AT1G22550, AT1G70505, AT2G31440, AT2G10256, AT5G19100, AT3G25221, UMAMIT10, AT5G27882, AT5G10040, IDH1, AT5G37040, PFD1, AT1G44414, BSL1, AT2G28540, AT2G07000, AT5G33388, AT3G27200, MIND, AT2G04035, AT5G66240,
AT4G24610, AT5G60370, AIR1, SCAR4, AT1G07200, RLP38, AT5G63130, AT1G68600, EXPA1, AT3G55677, AT2G02770, PKp3, AT1G65690, PIRL1, MTPB1, AT1G32780, AT2G47410, APY2, MOS2, AT3G24040, LCR44, LBD10, GUS3, AT2G29860, AT5G52850,
AT4G20160, AT2G17490, SERK4, CDS1, AT3G52440, GAMT1, AT2G30350, CCoAOMT1, AT3G49910, TSB2, ABCB7, AT1G17860, AT3G10120, LPLAT1, MMZ2, APC10, AT3G04780, AT5G64640, AT5G56830, AT3G52980, AT3G53100, LUL3, AT5G62960, HAK5, AT2G01818,
AT1G79600, AT2G48130, AT5G38810, AT3G28260, COR15B, AT1G43020, ADH1, AT3G24850, SGF29b, AT4G26790, WAG1, AT5G36190, APK, AT4G05340, AT1G11330, AT5G51055, AT1G28002, TRP1, AT1G16450, AT4G14980, AT3G55430, AT1G24095, AT2G10940, AT3G22800, CSLB06,
AT5G27400, EIF3G2, AT4G00810, AT4G13445, NS2, LCR5, AT2G41705, VFB2, AT1G36060, AT5G26731, AT4G39756, AT5G67090, AT1G77030, IBR3, RUB1, KNAT6, TPR5, AT4G24025, AT1G02650, AT1G64370, AT1G76940, AT1G10900, TH1, AT1G26815, AT3G56310,
AT4G04050, AT1G19110, AT2G42300, AT5G34828, AT5G39430, AT2G45610, RLP3, AT2G26790, AT4G39060, AT2G42940, RUS1, AT1G71691, RING, AT3G46950, AT5G13620, AT3G46840, AT3G30460, AT3G18235, AT2G17680, DEG5, AT2G11500, PHT4;2, AT1G09170, DRIP2, AT5G14120,
AT1G52315, OFP16, CLPB2, RNR2A, AT5G19190, AT1G65500, CYCP1;1, AT1G48290, AT1G68710, AT1G75370, PAP25, CENP-C, AT5G37940, AT1G11820, VSR6, WAVH2, AT5G43930, STN8, GulLO4, AT2G27775, AT1G11670, AT5G42060, AT5G48710, MKK4, AT1G23650,
AT4G22810, MTHFR1, AT2G39710, HDA15, MIR172b, AT5G28500, BG5, AT3G44190, AT4G15150, AT3G18230, GAE6, AT5G55040, AT5G03545, AT3G57340, AT2G41745, AT3G52640, APL2, GlcNAc1pUT1, ENODL20, AT1G32410, SRR1, APX1, GPAT7, AT1G30750, AT5G43403,
AT5G01280, AT2G07100, AT4G24975, ARA1, MIR447b, AT1G34750, NUP155, AT2G11150, WIN2, ASA1, SAM1, AT1G34100, AT3G17830, AT2G16460, AT3G52710, AT3G07270, ABCA4, CHR11, AT3G45700, c-NAD-MDH2, AT5G26749, BSL2, AT1G69860, TBL30, AT5G53635,
AGP3, AT5G38260, AT4G01210, GTR1, NFD3, AT5G26262, AT1G12423, AT2G43880, AT2G05115, SUVH4, AT2G05830, GDI1, AT4G22720, AT1G67420, RR19, AT3G33530, HSFB2A, AT1G34660, AT2G42320, AT5G06570, AT3G25790, AT1G77170, AT1G78720, CYP71A28, AT3G01820,
TRX1, AT5G21050, BEH2, AT4G10360, AT5G01870, YUC2, AT5G14700, KAS III, AT3G59230, TT7, NRP2, AT1G33530, IRT1, AT1G09550, AT2G35900, AT4G26488, AT4G00750, AT2G34890, EDS5, NAC066, AT3G47610, XBAT34, AT1G70340, TRM11, AT3G43420,
NBR1, AT4G01860, AT1G36942, AT5G45760, SEN1, EDA4, AT5G05140, NSP1, WNK9, AT1G07870, AT2G06910, AT3G50990, AT5G55750, GPDHC1, CLPC1, AT3G14780, AT5G41460, DEAR3, EXO70B1, AT1G21090, AT5G25840, AT4G26940, AT2G45260, AT2G13128, AT2G11522,
sks18, AT4G25330, NAMT1, AT5G20610, RLP30, HVA22B, AT3G15358, PIP, AT2G40130, AT5G15175, AT3G56680, AT1G09600, cpHsc70-1, AT5G24580, AT3G17200, CRT3, GASA1, AT1G43940, CRR21, SOS3, AT5G20840, AT5G11580, ATK4, AT2G07711, AT5G07400,
TED6, AT2G28315, AT2G39750, AT5G23390, AT2G20460, AT1G36490, LARP1b, AT1G24580, emb1997, AT3G55590, ERCC1, AT1G67640, LRB1, SEP2, AT1G52190, SGB1, AT5G15820, RLP5, AT1G34480, AT1G55750, PDR2, AT3G47110, KAT1, AT4G10603, AT5G54240,
NCED4, GAF1, AT3G02360, PPCK1, AT4G32370, IQD5, NAC016, ASP3, ANNAT1, ALA1, GR-RBP1, AT3G60860, Prx37, AT1G22030, AT1G03340, AT4G03505, AT3G13610, AT3G22430, AT1G02391, AT5G33200, AT1G58235, AT4G01490, AT3G19615, CYP76C2, AT1G09360,
ECT8, DGAT3, CLC-D, AT2G24330, AT3G47070, AT3G04550, ABCG26, CRK3, MIA40, ALDH10A8, APK2A, AT2G32350, AT4G33180, BIL4, AT1G69360, ATXR2, AT1G69526, AT5G04885, AT2G43110, ARK2, AT4G36820, SUVR2, AT3G15010, DUF7, AT3G25200,
LSH10, AT4G17505, AT1G61600, AT3G04960, CHIL, AT2G03240, AT1G79570, PRK5, AT2G30100, HBP5, AT5G22020, GHS1, AT2G19340, scpl25, LTP6, AT2G38544, AT1G09740, AT1G27090, GolS10, UBC3, NSH3, GXM2, NUC, Phox1, ABCI7,
AT3G42798, ATXR6, AT3G14820, AT1G63240, AT5G15280, PSAD-1, DRP5A, RRC1, AT5G40710, BRG1, AT1G08985, AT4G01575, AT1G27900, AT3G30222, RPN8A, RCE1, INT3, AT1G15330, BKI1, AT1G63740, TASIR-ARF, AT2G24880, SUVH6, AT4G23205, LBD42,
DTX35, AT4G13970, MKS1, AT5G11780, PLDBETA1, AT3G54680, SEOR1, AT1G35181, LCB1, SPL11, AT1G30050, AT4G31140, HDA9, MS2, EXO70H8, AT2G14220, AT5G57567, AT5G12050, EXL7, AT4G15930, CER1, AT1G61685, bZIP58, AT5G15581, AT2G11830,
DYL1, sks12, 4CL8, AT4G30620, CB5-C, AT2G22660, AT2G01160, SMT1, SRO5, AT2G42050, AT2G02610, AT2G31730, MBP1, AT3G48540, AT4G35110, KP1, AT4G31830, AT1G22470, AT1G66190, AT4G03420, iqd21, AT4G01790, CP12-3, AT2G07540, NF-YC7,
SPPA, AT5G56310, CHX26, AT2G36690, WRKY49, AT4G02580, AT1G05330, AT5G11027, NiaP, AT5G42232, AT5G24830, AT2G01680, AT2G38660, MES13, MIF3, AT3G01560, AT4G32950, HMGB5, AT5G08720, RHD2, AT5G05550, SNRK2.4, AT5G46220, AT1G63840, AT4G37290,
AT5G20880, AT5G33404, MEF18, AT2G42310, AT3G49000, NIT3, AT3G05675, CM3, AT5G37170, WRKY28, AT4G36680, AT1G56640, AT4G19985, AT2G40113, AT1G56612, AT2G34200, UPL4, AT5G56410, BIO1, CLE7, AT2G42510, AT1G49450, AT3G20541, RABA5d, AT1G24560,
AT1G73390, SYP122, AT4G00225, RAV2, CYCD5;1, NRT2.6, AT1G22440, AT1G18265, GSTT2, CRT1a, RIN2, AT2G35170, AT5G06830, CID3, AT1G24733, ZIP11, SFH3, AT5G57250, AT2G36630, FLC, ACL, ULI3, AT1G52600, AT4G10695, CRK24,
AT1G31990, AT1G36650, AT5G28464, NTT1, AT5G34869, AT3G06390, ZFP5, AT1G13448, AT1G31460, ELF6, AT5G33420, AT2G22880, AT2G39805, AT2G28426, AT1G51870, AT1G10020, CLE45, TOP3A, ADS1, AT2G26450, AT1G75580, AT5G44570, AT5G60060, ABCG39, AT5G07170,
SKIP2, ARLA1B, UGT71C3, DEG1, AT4G32920, AT3G30839, AT3G11490, AT5G33382, ATG18G, KCS1, AT2G05752, AT5G24760, AT1G70360, AT2G24960, RKL1, AT3G21670, NIP2, AT1G68735, AT5G28830, NINJA, FTSZ2-2, AT2G28960, AT5G44690, AT1G44191, AT4G15450,
AT1G48095, AT4G11290, OCT1, AT1G29080, AT3G15040, AT3G24640, AT3G13670, MUB6, PRP4, AT5G14860, PRMT1A, AT1G49550, AT1G69980, AT4G31530, AT2G02650, AT5G50860, SD1-29, AT5G27650, AAE18, PTAC12, MT1C, AT4G16141, UMAMIT36, RGP5, G18F,
SVL1, AT3G32036, AT4G28330, AT3G52920, AT1G17930, AT2G37950, AT3G29252, AT1G65940, AT1G11440, AT1G21780, AT3G28280, AT3G14800, AT3G42900, AT2G47895, AT1G75670, CLPB4, AT4G19510, PBRP, PHO1;H1, AAE2, AT3G52740, SSL1, MYB3R-4, AT4G36945, ARP9,
AT1G22882, AT1G61370, AT5G45275, AT3G44700, AT2G24240, SWEET7, AT3G53235, AT1G05040, PSBP-1, AT1G16445, AT2G25730, AT1G06240, KELP, SEC61 BETA, AT4G15390, MED9, AT1G44070, SS3, VAD1, AT5G37250, AT4G18220, ASG2, AT1G14315, SAC3C, AT3G53140,
MTM1, AT3G06660, AT1G49350, HEMA2, VIP4, AT3G04721, CBF4, AT5G59360, PCN, GBF6, AT1G05970, AT3G53890, AT3G49820, AT2G24700, NGA1, LOX5, AT5G48335, AT5G43150, WRKY6, GAUT11, AT1G21440, AT5G13400, AGL86, AT1G76910, AT3G13480,
AT3G62270, LIG1, AT2G34610, AT1G61688, NUDT9, COBL1, AT5G64010, MEE55, SCRL5, OPR2, OPT3, PERK9, AT3G61962, AT1G76570, AT3G29771, AT4G24110, AT3G46570, AT3G30122, AGP18, AT2G05647, BCE2, AT1G74410, MYB26, MAML-4, AT5G39960,
AT1G43666, ZEU1, MIR396b, GATA4, NAC103, AT1G79620, RR22, SNX1, AT1G07450, NPGR2, RPP27, AT4G05170, AT3G07170, AT4G19200, PUB19, AT2G17500, AT2G45300, ZTL, AT5G17510, AT2G18210, AT1G50590, AT3G43175, AT4G28340, AT1G18410, AT3G49890,
AT3G19680, ABCG22, AT2G33220, BGLU1, AT2G14930, AT5G26840, AT5G28160, AT5G63120, SAY1, KAN2, CXE12, ERF3, AT2G10802, AT5G66658, AT5G27460, BTF3, AT1G76510, AT5G25550, SQD1, RGXT3, AT4G39970, AT4G16640, AT2G04570, AT2G10530, SOS5,
AT5G13890, AT3G21790, AT1G05170, AT3G23085, AT4G20470, AT5G67540, AT5G05190, AT1G18170, AT3G07195, DR4, AT1G76120, ATG8F, ESK1, AT5G55050, AT1G23300, AT3G07340, AT2G20060, AT1G27190, EMB2016, AT3G11250, AT3G04470, AT2G40820, AT2G05810, HSI2, AT3G26960,
UCN, SIEL, AT3G56230, AT1G47400, AT1G71970, KASI, AT5G61520, AT5G18940, AT3G27480, AT2G28450, WDL1, ATHB13, AT1G52825, AT2G12305, OFP18, CYP89A6, AT5G23760, UBP9, AT5G28824, AT1G06440, AT5G45410, AT4G03010, AT3G22470, LBD18, AT4G06522,
AT2G04790, HAF01, CEN2, SHM4, HMGB6, ICME-LIKE1, LAC10, CYCD4;1, EMB2777, AK-LYS1, AT1G58025, AT5G01960, PAB1, FER3, AT3G15534, AT1G01150, AT3G63445, PGL4, AT4G04190, ACC1, Cand7, AT5G12400, AT4G10410, AT1G26180, AT3G60920,
TCP5, AT1G25530, AT3G30834, LOL1, AT3G51057, AT3G23840, RIP2, BGLU17, AT1G14600, DER2.1, AT1G14580, AT4G32620, AT3G21290, AT1G14640, AT5G51590, AT1G29090, AT5G19060, AT1G28390, ACX6, XRI1, AT3G44605, NHL3, AT5G41110, AT5G25950, AT1G13240,
AT2G30850, AT5G46417, RUP2, AT2G05150, AT2G36500, AT3G55960, AT5G19485, AIL5, AT3G43524, AT3G46280, AT5G16240, AT1G49010, SDD1, PAP29, BBX10, C4H, AT3G11930, AT4G14345, AGL36, AT3G29781, RTFL22, FLP, AT4G21630, RFC3, AT4G22560,
AT1G51310, AT1G29290, AT3G25490, AT1G27890, AT1G28600, EHD2, AT3G22450, PLMT, EMB3113, VIP2, AT1G20030, AT5G37732, AT4G18030, RECQSIM, AT1G77405, PUX5, AT1G52390, AT2G25964, AT1G50130, IIL1, AKR2B, SEC15A, AT3G44264, AT3G43546, ATIM,
SDG4, AT1G64295, AT4G34540, AT2G22335, AT3G01490, BCA4, AT5G38870, AT1G21260, VPS45, ABCI13, PIP2;8, AT2G19980, AT3G60580, AT3G01760, AT1G55270, AT3G43670, AT4G30975, AT2G37900, AT2G04060, AT2G14190, PHV, EXL3, AT1G20490, AT1G75170, AT4G34500,
AT3G62190, AT4G26310, EMB2786, AT2G28570, AT1G24735, AT2G01510, TBL16, AT4G09316, PLDBETA2, AT2G01600, AT3G23450, AT3G14920, ASB1, AT3G05425, AT2G15880, CLC-E, NYE1, AT5G45670, AT5G01150, AT2G33255, AT1G31370, AT5G09840, AT3G23175, ER-ANT1, EME1B,
AT5G56900, GIP1, AT4G34140, AGP40, TPS14, AT5G25750, KCS2, AT1G41855, AT1G49070, AT1G52540, AT3G50090, AT2G06750, AT3G46730, AT5G01940, AT5G65166, ANAC026, SWEETIE, AT5G01715, MIR843, GSO2, AT1G50870, ICK1, AT3G63390, AT5G17980, AT3G09990,
AT5G14920, DRH1, WRKY15, AGL79, LON2, AT3G26580, ACS4, AT2G14860, AP19, BAM7, AT1G13760, AT2G34355, AT4G01090, AT1G14770, GDPD5, CYP707A3, SRF1, TRFL2, AT3G15536, FAF4, AT1G01260, AT1G19485, AT4G19112, AT4G16442, BAT5,
AT3G55080, AT5G11560, AT2G18490, AT5G45360, AGP10, AT2G25530, AT1G02952, AT2G29210, D6PKL2, GLY2, AT4G17920, AT1G23830, AT3G10260, AT5G21030, SUMM2, AT2G10020, MIR172d, AT2G28720, AT1G75290, DRP4D, AT5G64855, CKS1, EXO70G2, GSO1, TADA,
BAS, ATN1, ABCB21, FK, BT3, PLT1, AT1G10800, AT1G77131, MYB33, LPAT3, AT5G07570, MUR1, SWEET12, TAF12, AT2G40360, AT3G07470, AT5G49760, ZWI, LAC3, CDEF1, BT2, AT3G48115, AT2G01240, UGT74F1, AT1G49830,
AT5G61510, AT3G20720, AT3G04500, SDH2-2, smB, ZPR3, CSY1, AT5G49680, AT5G50740, GRP20, DCL4, AT3G43652, AT1G28680, AT2G40390, AT1G70420, AT1G56090, UMAMIT29, POR C, BTI2, DGK5, AT1G31380, AT3G05440, AT3G45770, AT3G52170, AT5G65920,
AT5G28237, NTMC2T5.1, AT4G19590, CYP705A24, AT4G02900, AT1G09280, DEG14, DAC, AT5G40800, CYCB3;1, AT5G35680, ABF1, AT5G14440, TRM30, AT1G31530, AT5G51970, SBE2.1, AT1G67540, AT5G52070, NIT4, XTH8, AT5G35735, AT2G28230, AT2G13975, AMI1,
VAP27-2, AT1G21651, cICDH, sks8, QUL2, AT5G43690, TPR16, AT5G20660, AT3G56600, IDL5, AT3G18450, AT3G20800, NAPRT2, ACLB-2, RPL21C, AT3G25495, IP5PI, AT2G06025, AT2G41475, AT4G00560, AT5G38350, MBR1, AT1G70970, HRGP1, TRM3,
AT5G50370, CYP76C6, AT1G19190, AT1G21490, AT1G36675, WRKY35, AT1G06840, CALS5, GONST2, EIF4G, CML11, bZIP43, AT2G40004, AT5G14830, AT3G27283, AT1G62310, FAR8, AT1G62870, AT4G02140, MUB4, AT5G50930, AT5G28960, NAC048, AT3G55070, AT4G18940,
AT1G29670, DCAF1, AT3G07568, AT3G11560, AT4G03230, AT5G52145, CYP96A4, AT5G24690, AT1G55030, AT5G17010, AT1G56150, AT3G32445, AT2G28680, AT3G19020, ACD6, PSAT1, EXO70C2, MAP70-2, AT2G37700, CAT1, CNI1, OASB, FAD3, AT1G26320, AT5G60750,
AT5G25490, QSOX2, AT2G25355, AT5G27770, PIRL3, AT1G60010, HFR1, AT3G49832, AT2G18890, AT3G26612, AT1G71695, AT4G21240, AT3G13225, ENODL3, AT3G52330, ACR10, GTR2, ATRER1A, AT1G72090, AT1G69828, CLE17, XYL4, TBL31, AT3G19880, AT5G60670,
ASD1, AT1G66060, iqd15, AT2G20870, AT1G29025, AT3G52790, MPPBETA, AT5G60700, RIBA2, AT3G42433, AT5G07150, AT4G28025, AT5G19015, AT2G45940, SRD2, LBD24, SE, AT3G22210, PSBY, PP2AA2, AT1G47570, AT2G26680, AT3G59580, TCP3, AT2G23360,
AT2G05920, AT2G34310, AT3G48390, MIR165a, PSK2, AT1G57810, AT1G69170, AT4G33970, AT1G54400, AT3G08610, LACS9, AT3G63070, NADP-ME4, ARF11, ERF1, AT2G29800, AT3G18500, STP9, CHUP1, AT4G34660, NFD1, AT3G60450, AT1G53705, AT5G03810, GLC,
AT5G62710, VEL2, AT3G04715, NIT2, ECT1, CES101, EXO70D1, LFR, AT5G22870, AT3G26235, AT3G15630, AT5G31092, AT3G50320, AT1G46840, AT1G68040, AT2G14440, AT5G15640, LOG5, AT3G27220, AT5G26110, AT3G57580, AT1G75720, AT5G02710, AT1G72390, AT2G14830,
AT2G31930, PES1, AGL49, AT1G75590, SETH5, AT2G24761, PUP11, AT4G06570, AT1G77090, AT4G22110, AT5G38220, AT3G17265, AT5G05650, AT3G32047, SEX1, AT2G44940, AT4G38080, AT5G54150, AT5G61620, RA-5, AT2G48000, KAT2, AT1G33420, EMB3119, AT5G51580,
AT2G47380, MEE3, HA3, GSTU15, AT3G27180, PIT1, AT5G56220, AT5G66090, AT1G34350, RAD54, AT1G77885, AT5G02580, AT5G20885, AT4G14420, AT2G30820, TTG2, HEMG2, XIG, UPL2, TDR1, AT1G49260, FSD1, AT4G08115, AT4G36610, AT3G10430,
BGLU41, NAC074, AT5G32925, LSP1, AT5G06270, AT2G36881, AT2G06822, WRKY2, AT3G23570, AT5G45720, AT1G73850, AGO3, OSB4, AT5G42050, AT3G29120, LSH1, UXS3, EXO70H2, AT4G31196, GFAT, AT4G12160, AT5G05530, MYBL2, AT4G32295, RSH3,
AT1G03103, AT3G31935, AT1G56710, RLP35, AT3G43442, AT1G11930, AT3G48185, AT1G07100, HAP8, BON1, AT2G19180, AT4G33080, AT4G26483, AT1G74820, AT5G26720, HDG10, RAX2, APR1, AT2G42835, MIR414, AT5G13250, SCRL15, WRKY50, AT1G67460, AT2G15100,
AT2G24350, AT4G13790, BNQ2, AT2G22201, UGP3, AT1G42180, BXL1, AT3G32975, MS1, AT1G69790, AT4G31740, RCAR3, AT3G61389, AT5G43035, AT1G35405, AT2G01667, AT4G08280, NAC006, JAZ12, ACO2, AT5G53750, AT1G56690, AT3G62640, AT4G14135, AT3G01380,
AT3G21410, NAC090, AT3G60700, UBA1, AT5G61300, EMB1006, AT1G56400, AT4G28140, SADHU7-1, PHT1;2, CYP705A3, SRS5, AT1G22800, ATCAD4, AT5G39380, AT5G57080, ADF5, AT2G30560, AT5G46070, AT5G24318, AT5G57340, SYP81, AGT3, AT4G22400, AT3G44610,
AT1G14270, AT3G32896, AT2G07030, AT4G07516, LBD20, AT1G33600, RLP7, AT5G46640, ARF10, AT2G02430, TSF, NAC6, LCR36, RKF1, AT3G50370, AT1G43580, AT5G26730, AT1G56233, AT3G48840, BBD1, PFA-DSP2, ZAT6, AT3G19920, AT2G37500, AT3G45210,
FIS1B, BGAL5, AT3G13227, PDE327, AT3G48770, GSTU8, AT5G45428, AT5G33432, AT2G06045, AT5G07475, ADAP, AT3G08630, AT4G22020, CPK14, AT2G28410, AT1G11905, AT2G17670, LOG6, AT2G22320, AT1G11070, AT4G27300, AT2G01372, PHO1, ROF1, AT3G14320,
AT5G28415, AT1G64680, AT4G35220, MEE50, AT1G51160, AT1G31670, ATRZ-1A, ACS5, AT3G51120, LAC13, ML4, AT1G51750, AT5G55980, RLP31, AT2G19000, AT1G18290, AT3G29305, AT2G25697, AT1G60320, AT3G50430, AT1G14040, AT1G56045, AT1G08910, ALDH3F1, AT5G13900,
AT3G03240, AT3G17580, RHM1, AT3G60910, TPR2, AT3G01142, AT2G06020, AT3G29240, AT5G55620, AT2G31820, TPS04, AT1G14686, LAS1, AT4G37880, AT5G07670, AT2G29670, AT5G03130, RALFL24, AT1G29720, NUDT4, AT5G44680, MSL5, XYLT, AT3G18840, AT1G76020,
AT5G27980, MYB12, AT3G30768, TIM, RD21B, CYP98A3, ABCB15, AT1G64620, AT2G27650, RAD23D, TCP12, AT2G30840, AT2G47360, AT5G50020, AT5G34431, MYB7, AT1G30730, AT1G07615, AT2G10030, AT3G28460, AT4G30470, AT3G26850, AT3G45620, AT3G59300, AT5G04970,
AT5G51370, PSY1R, NIP5;1, PIF4, PBA1, PLL5, PRPS20, AT5G05640, AT2G15300, AT1G75190, AT3G22133, AT1G10140, CAB2, AT5G20181, AT2G41905, NP3, AT5G21910, AT2G32170, PEX11C, AT4G22754, PRS, HKT1, AT3G01810, AT2G40280, AT5G11225,
CLH1, AT2G35765, AT1G55830, AT3G61920, AT1G26920, SDN2, AT3G57800, AT3G22810, THAS1, MEE53, AT1G76610, CYP705A1, HMA2, AT1G48680, AT3G26935, CP1, ckl8, GATL10, WOX2, TGA6, LCR43, AT5G53990, AT4G02120, AT5G58830, KUP6,
HSL2, MOS14, AT5G45210, NTT, GSH2, ckl3, AT5G66600, ABCB18, AT4G14746, AT2G06480, CRK12, AT5G38670, HB31, ADR1-L2, PHYE, AT1G30690, AT5G03858, CIPK5, AT3G16851, AT1G75163, MPK11, AT4G29890, CHR8, AT4G30460, AT3G43315,
AT3G62870, MSH4, GSTU9, PMT5, AT4G02410, AT5G15680, AT3G62970, ADT6, La2, AT5G16460, IDH2, BRG3, GSR2, AT1G67480, EMB2261, AT1G27250, RPT3, AT5G20820, AT3G04300, AMT1;5, AT2G40440, AT1G63610, AT4G31210, IDL2, AT3G26950,
AT2G20597, EXPA11, HDA05, HAP13, AT2G42520, AT3G05685, AT3G61198, PLP5, AT5G01760, AT1G51480, AT3G19320, SNF7.2, AT3G42820, AT5G16920, AT1G26860, AT3G26747, PAP3, AT1G74790, AT2G47780, AT2G16860, CRLK1, AT3G50250, RUXF, AT1G06990, SHOT1,
OFP10, ATA1, BBX26, AT3G08020, AT4G32870, NSP4, AT2G28120, AT3G27600, AT4G10320, AT5G46915, AT4G01110, AT5G43310, AT4G10790, AT4G10540, AT5G20030, AT5G39010, ENODL14, ABCG23, AT3G48460, HMGS, AT3G60540, LCR86, PSY1, AT4G03380, AO4,
RLP51, AT4G24070, AT5G05945, PRMT4A, CRF3, AT5G29805, AT1G67856, AT3G22030, ABCG40, TRM18, WEB1, AT3G44450, AT2G21630, AT3G17120, AT1G72110, GA2, ATL4H, AT3G03940, AT2G05420, NUDT8, AT5G47510, AT3G03776, NAC099, AT1G21790, AT3G28915,
AT1G07970, AT2G17723, AT2G19796, OFP8, EDA9, AT2G36860, sks13, BOA, AT3G24190, UPL1, AT1G53360, AT2G44030, HA4, AT4G16855, AT5G64090, AT4G08071, AT3G03440, AT3G28155, AT4G26030, AT4G13918, AT3G28570, AT1G21630, AT1G26650, CESA5, AT1G31690,
KPL, TAF5, AT4G30770, AT5G47000, AT5G28525, AT1G15490, AT5G21110, AT3G18950, GATA3, AT2G46930, AT3G06770, RPT1A, EP1, SAPX, MYBR1, AT1G50620, AT5G38380, AT3G22968, TT5, HSF4, AT1G77500, AT1G51380, Cpn60beta3, AT1G19900, AT5G09770,
AT4G13611, J2, FLK, STR18, CSTF77, MAN1, AT1G74750, AT5G11660, AS2, MYB19, GLP8, AT1G42924, AT1G26515, GDU3, AT4G34960, AT1G15002, RABA4C, AT4G15960, MIR838, PSAN, AT2G24030, AT1G29530, AT2G33705, AT2G14290, AT2G44020,
AT5G39120, AT5G02870, MIR166e, AT1G52780, EXP3, AT5G15340, AT5G60390, KT5, PAP20, AT5G01225, POK, AT5G25590, AT5G20860, AT2G14520, ATU2AF65A, AT5G39410, AT4G33890, AT3G44510, AT5G62350, GLY3, AT1G50691, AT3G27630, AT1G42650, AT5G08110, AHL22,
AT2G40120, AT4G40011, AT1G47350, CSLA07, AT4G08000, AT3G21040, AT5G46910, MAA3, AT5G39450, AT1G54955, RAB1A, SCE1, CYP705A5, AT1G37037, NDA2, AT3G42340, AT3G14560, CPL1, BAM3, AT5G49525, AT1G60360, CIP7, TAAC, AT5G10278, AT2G44510,
PAL1, GLN1.3, AT2G10960, AT1G61960, AT3G20610, TLP-3, AT1G61700, GSA1, AT1G06790, ENODL21, AT2G19146, AT5G37910, AT1G12810, PAR2, AT2G45403, AT1G52420, AT5G41940, AT2G31390, CFIM-25, AAP5, AT2G35945, AT3G19940, AT4G00695, CYP81H1, RLP55,
AT3G33058, CXE17, YUC8, GPAT8, AT1G24388, RTFL11, ADF4, ABCF4, AT3G22160, AT2G13420, AT3G17130, UGT84A1, AT5G45475, BEH4, AT1G76050, AT1G22510, AT5G34854, AT2G30933, TOM1, EC1.1, AT3G24840, AT4G03610, AT4G10440, AT3G60972, AT1G17270,
AT5G51920, MYB66, AT5G62360, TUB1, FAR5, LIP1, AGL91, emb2458, AGL95, LOJ, AT1G73940, AT1G04770, AT3G55060, AT1G35535, PPa6, AT1G53200, RLP33, PHT1;3, LEA, AT2G42770, CYP77A9, SCRL9, ALL1, THO1, RPSAb,
AT1G23590, AT1G12211, AT1G62130, PRP3, TLL1, AT2G31140, XPB1, ERDL6, ATRER1C1, AT3G09980, AT5G36160, ADR1, AT5G60630, AT3G06950, SMT3, ABCG16, MYB9, AT1G18735, PLAT1, AT4G23000, MYB62, PAF2, TSBtype2, AT3G30724, MIR167a,
AT4G19450, AT1G63170, NF-YA3, PUM12, AT4G09810, FRA8, RAD51B, AT4G16380, ATSAC1B, FLA2, AT5G38565, AT4G01730, AT4G08872, FUT12, AT1G62450, IDD11, AT4G04601, IGMT5, JAZ11, SRG1, AAPT2, AT1G67792, PP2A-1, SBH1, DIR5,
AT4G24550, AT1G68780, LOG8, ABCI12, AT2G24683, ORA59, AT4G03540, AT5G59860, AHG1, AT5G50150, AT5G54531, AT3G46490, AT4G08340, AT1G66210, AT5G14480, GRXS13, XRCC2, AT1G11090, LAP6, AT3G16660, AT5G17610, GSA2, AT3G10116, TBL45, AT5G39350,
TOM40, PEL3, AT5G55670, HK5, AT4G23730, ABCG29, AT5G65550, AT2G06140, AT4G10400, STO, EXPA7, AT2G41710, AT2G23840, AT2G47680, AT3G45840, AT3G10470, AT1G72240, AT1G74370, AT5G48050, TIP2, PUP6, AT1G24600, RGLG2, PAP22, AT3G49340
